# Chromosome Aberrations

Organism: Homo sapiens
Source: Harmonizome dataset CTD Gene-Disease Associations
Set type: disease
Association: gene-disease associations by manual literature curation
Measurement: association by literature curation

Genes (2679):
XRCC4, NAT1, ERCC1, XPC, POT1, GSTP1, KMT2A, SULT1A1, SULT1A2, OGG1, GSTM1, EPAS1, CDK6, GSTT1, CAT, SOD1, TP53, NQO1, GSR, FOS, CASP3, CYP1A1, HMOX1, CDKN1A, HPRT1,
AKT1, NFKBIA, DDIT3, NOS2, HSPA8, HSPA5, IFNG, JUN, IL6, IL1B, CXCL8, MAPK1, SOD2, MYC, SP1, GPX1, CASP9, BAX, TXNRD1, BCL2, MAPK3, ALB, TNF, GADD45A, CASP8,
CYP1A2, CDH1, PTK2, PARP1, CYP1B1, SLC7A11, GCLM, APP, PCNA, PTGS2, NOS3, CASP7, FN1, EGR1, MT2A, RELA, IL10, CCND1, HSPA1A, CYP2E1, IGF1R, MAPK9, GSK3B, STAT1, EGFR,
IL4, VEGFA, HIF1A, FAS, PPARG, MAPK8, BIRC3, MPO, HSPB1, CDK1, COL1A1, NFE2L2, ATM, CYCS, G6PD, XRCC1, TXN, TFRC, MAPK14, MGST1, TGFB1, IL2, NR4A1, HSPA1B, CCL2,
SGK1, SLC11A2, MMP9, CTNNB1, BCL2L1, MMP1, CD44, MSH6, GPX2, SPP1, H2AX, BAD, ACHE, FOSL1, STAT3, TERT, CDK2, CXCL12, IL1A, FGF2, ICAM1, GSS, HRAS, DNMT1, PTTG1,
MAP2K4, BDNF, MT1A, CHEK2, CCNB1, HSPD1, AHR, MAOA, VCAM1, TH, PRNP, PRKCA, SRC, XBP1, MMP2, ATF4, GCLC, HSF1, C3, TF, RAD51, PON1, EPHX1, BTG1, ANXA2,
ARNT, XDH, ATF3, NEDD9, CDKN1B, IFRD1, PRDX1, MAP2K2, PRDX6, CEBPB, IER3, SRXN1, MDM2, ABCC1, ABCC2, GPX3, MTOR, TNFSF10, HSP90B1, ALAD, LHB, IKBKB, ERBB2, LTF, CXCL2,
SERPINE1, MAP2K1, TRIB3, KRAS, MAP3K8, PLD1, CCL3, CDKN2A, ID2, CAV1, PMAIP1, TOP2A, PTEN, TNFAIP3, PLK1, APAF1, CDC20, CLU, FASLG, APEX1, KLF4, GSN, CYBB, NFKB1, GADD45B,
FTH1, GSTA4, DUSP1, CD59, ANXA1, CCND3, GSTA1, CAPN2, TNFRSF1A, ESR1, CRYAB, DKK1, PTK2B, BID, ABCB1, CXCR4, PRDX2, NGF, CCND2, BUB1, TXN2, TLR4, BNIP3, CSF2, CDKN2B,
GJA1, LDHA, IGF1, CENPA, SERPINB2, SQSTM1, ITGB1, HSP90AA1, CYBA, ALDH2, PRKCD, JAK2, ODC1, SPTBN1, CCL5, CFD, CD74, PRKDC, AURKA, HSPE1, POR, GOT1, CXCL1, ESR2, RELB,
CCNE1, BCL6, ACTA2, TIMP1, CCNE2, SOCS3, CTH, MMP13, IGFBP4, SLC2A1, E2F1, CCN2, ERCC2, HGF, MGMT, SESN2, NR3C1, CYP3A4, GPER1, UGT1A6, PIK3R1, NCF2, CASP2, MSH2, CALR,
TGFBR2, MAP3K5, AGT, RGS2, PLA2G4A, MAPK10, CASP6, PKM, CA12, CP, BBC3, BIK, ADM, STAR, GFAP, S100A6, ETS2, ABCG2, CDK4, HMGB2, SLC1A2, HBB, POU5F1, TNFRSF1B, HSPA4,
DDB2, CCNA1, CCNB2, GLS, KIF23, PPM1D, PPP1R15A, GGT1, BLM, HSP90AB1, BIRC5, SLC1A3, CCNA2, DNAJB1, SELE, FSHB, CRP, PRLR, FLT1, CASP4, MKI67, SNCA, AQP3, PDIA3, HMGCR,
XRCC3, SOD3, TPM1, PLAUR, FYN, CD36, NFYA, SLC2A2, LCN2, IL18, GDF15, EGR2, PTHLH, TMPO, TPM3, ABCC5, LOX, APOE, GUCY1B1, GPT, CREBBP, AR, NEXN, MT1E, VIM,
DDIT4, RB1, PSME4, GSTO1, SLC30A1, MCL1, NDC80, CTSD, CREB1, PMP22, RPS6KB1, GEM, SLC39A8, MAP2K6, PRKAA1, MT3, SCD, AIFM1, PPARGC1A, TNFRSF10B, ATP5F1B, TIMP3, KRT15, CASP1, MIR21,
TPI1, KIF20A, LTBP1, DUSP6, NOS1, PLK2, CEBPA, RAF1, IGFBP3, CFLAR, PMEPA1, EIF3A, GAD1, IRS1, SIRT1, TNFRSF25, EDN1, VCL, DUSP4, OCLN, SOX18, NOX4, B2M, DNAJB9, GSTM2,
EDNRB, CLDN4, TM4SF1, BRCA1, LMNA, GRIN2A, EIF2AK3, EIF4EBP1, KAT2B, KITLG, GPX4, SLC38A2, PGK1, NCF1, AURKB, KPNB1, JUNB, RRM1, NFKB2, FAM20C, CIDEB, CASP12, EREG, NR4A2, EIF2A,
TP53INP1, AKR1C2, ABCC3, ERCC5, PLS3, CTSB, IGFBP1, BMP4, NME1, PRKCZ, BTG2, GSTM3, CHEK1, FDFT1, IHH, PECAM1, PPID, NFKBIB, SPHK1, CD24, CALD1, KLF6, MME, SPARC, S100A9,
G6PC1, PELO, NFE2L3, DNMT3B, TIMP2, FABP4, IL11, EP300, NTRK1, AKR1B10, GDNF, AKR1C3, CCL20, COL4A1, PROCR, TRADD, NFIL3, PER2, GJB1, JAG1, KLF10, DNMT3A, ERCC4, POLB, PGF,
MMP12, CSF1, GLUL, CYP19A1, CDC25C, BAG1, PSRC1, S100A8, PDK1, NPM1, LEP, PLAU, FASN, JAK1, DNAJB4, GAP43, ATXN1, MET, ID3, ACO2, DNAJA1, XAF1, KRT6A, EXOC4, CHUK,
MFGE8, NFAT5, APOB, CCNG1, TNC, CCNG2, ASPHD1, BCL3, MXD1, NCAM1, MAP2K3, TFPI, BCL2L11, KEAP1, TGFB3, IL4R, PTGS1, ACSL1, HMOX2, SLPI, CRH, EGF, S100A4, CCN1, CLCA1,
RPL6, ARHGDIA, ITGAM, KRT8, HDAC1, PRL, CKB, GSTA2, PHLDA2, NFIB, LIF, BECN1, DKK3, YWHAE, G0S2, TSC22D3, SHC1, ATF2, STX3, MT1M, PDGFRA, TGFB2, CISH, PTGR1, ARG2,
ITPR1, HDAC3, CDKN2D, TCF7L2, NRP1, LGALS1, SDHA, ALPL, DICER1, CHST1, PTX3, AKAP12, CKM, SLC2A5, AREG, CD40LG, ZFP36, FANCI, E2F3, GAPDH, CYP11A1, PCK1, INSR, CDKN1C, ATP5F1A,
NRF1, F3, MBP, IDI1, TPP1, GRIN2B, PIR, KLF2, F2R, RGS1, SLC16A1, MT-CO2, KLK3, FOSB, TP63, GLRX, SESN1, TOP2B, VWF, NEFM, MYB, PGR, BMP2, FABP6, ZCCHC2,
SRGN, CXCL3, EFNA1, CD14, UGCG, GAL, PRDX5, RAC2, ATP1B3, SLC3A2, GADD45G, ACE, H3-4, EMP1, ALDH1A1, EDNRA, SATB2, NFE2, NTF3, STC2, KLF5, RAMP1, EDA2R, MT1X, CD9,
LGALS3, RRM2B, BCAR1, STK17A, HAMP, ERBB3, HSPA2, CDH11, IER5, SRSF2, MTF1, CD86, IL33R, HAVCR1, PTPN22, PLXNB2, ARG1, ZNF148, CTSH, IGFBP7, CD40, RUNX2, ACO1, LDHB, IL1R2,
PRKCE, IDH3A, CLDN1, REV3L, PMS2, SHISA2, PRKCB, STMN1, NUSAP1, TNFRSF11B, MT1G, TOB1, EPB41L5, HYLS1, EPO, MIR222, PPP1R16B, GNRH1, MCM4, VDAC1, FILIP1L, RARA, THBS1, EEF1G, LMCD1,
SRM, KRT18, SLC7A5, DPP4, NOX1, ROCK1, TRPV1, SRSF1, SYT1, NFATC4, HLA-C, TGFA, ANXA5, CXCL9, SULF2, DFFA, TRPC6, ACACA, COMT, BUB1B, PIM1, TGM2, TLR2, KIF4A, FADD,
RSAD2, TSC2, EFNB2, TNFAIP6, MLH1, ANGPT1, LDLR, BIRC2, GH1, ID1, CD69, ATR, SERPINB1, CYP2J2, TINF2, FRMD4A, UNG, MIR34C, BMAL1, SLC39A14, CA3, INHBB, MECP2, NFIX, ATP1A1,
GSTA3, IGF2, TXNIP, ANTXR1, POLD4, CSTA, TRIM24, TACC1, TARS1, RHOBTB1, ZFP36L1, SLC25A20, GSTA5, IL12B, DLGAP5, TSHB, IL1RN, ARRDC3, BHLHE40, PARK7, FOXO1, SOS1, UBE2L3, TANK, FOXP3,
MYL2, XRCC5, FGF9, XPA, ME1, BAK1, SOCS1, CFTR, ALDOA, VDR, ENO3, PHLDA3, HMGA1, TNFRSF11A, CITED2, PPIA, UBD, TRIB1, UBE2C, BSCL2, MAPK12, ITGB4, ST6GALNAC5, ITGAV, EGR3,
OLR1, SLC40A1, EIF2S1, VCAN, ENO1, P2RX4, H4C3, HEPH, SRSF3, PELI1, TFF1, CCL11, CDH2, AQP4, RASSF1, TNFRSF10D, SERTAD4, EVI2A, XRCC6, RGCC, NFE2L1, SEMA3C, ZEB1, RGS16, MEF2C,
SLC9A1, HMGCS1, ITGB2, GCH1, HMGB1, MMP14, FGFR1, TAP1, ZWINT, RACGAP1, CAPN1, SREBF1, MAPK11, TRAF4, PERP, DLC1, ALAS1, TK1, KAZN, WT1, PGD, XIAP, SP3, LGALS8, TMT1A,
ISG15, FGFR2, ADIPOQ, TMED6, SFN, SNAI1, RNF32, PLD2, SLC7A7, TWIST1, TRRAP, PFAS, SH3RF1, QKI, RGS20, IL1R1, MMP3, GCNT2, FCER1G, WWOX, STK39, PDK4, UBC, LITAF, CHAC1,
NEIL1, IGFBP5, EXOC6, TJP1, CCL7, DDX3Y, GPAM, DGAT2, CPT2, CCR5, ARHGDIB, RPS6KA5, MIF, COL1A2, FBXO32, TAC1, TMEM156, SPOCD1, STOM, RFC5, FLNB, OPTN, GPC1, DMBT1, JUND,
CFB, LMNB1, TFAM, XIST, TPH1, RPS6, CENPF, HERPUD1, PLCB1, PCK2, COX5B, CHI3L1, RBPMS, PDGFRB, COL2A1, CXCL10, HK2, CEBPD, UCP1, SOX9, HSPA9, TOP1, TAF9, TP53I3, HNRNPH1,
GRPEL1, TP73, PDPK1, PDGFB, UGDH, PPARA, F2, MAFF, HSPH1, RUFY1, ZCCHC14, ATF6, PSMD12, CAST, VTN, SORL1, GRIN1, TNFSF11, GAS2L3, FCHSD2, NDUFS2, SIVA1, ABCG1, SKP2, GPNMB,
SERPINC1, DUSP5, EGLN1, VHL, BAMBI, BCL2A1, EZR, KIT, GATA3, USP18, ROCK2, SAA3P, SOX2, RAB31, SMAD3, PFDN5, RGL1, PLEKHA5, MYLK, PTH, ANKRD13C-DT, DYNLL1, KIF15, TNFAIP8, ASPH,
IFITM1, SORT1, IFIT2, ABCA1, DAPK1, RBP1, SERPINH1, RAC1, FXN, NEO1, RNF19B, GLI3, KIFC1, DRD2, BACH1, PA2G4, CAMK2A, BAG3, PTP4A1, GRB10, ACKR3, TRAF2, RBM3, FDXR, ELF3,
CXCL11, TMTC2, NDUFA13, DNAJB2, CDK9, TMPRSS2, MYO1B, DLD, GRB2, HSD17B1, ASNS, FST, CYP3A5, FABP5, RASA3, NEK4, CTNND2, JDP2, TUBB, SLC16A3, IER2, CCR7, EPHA2, ITGB5, SFRP2,
CLK1, SNAI2, ANLN, MYH10, SMTN, UPF3B, MAP3K4, DRAM1, PGAM2, FOXC1, ANXA3, CXCL5, MX1, GHR, LPAR1, OSMR, PTGER2, DEPDC1B, FNTB, ABTB2, KLHL21, POLR1B, WNT11, INSIG1, SLC2A4,
IGFBP2, DIABLO, CYP2C9, AHRR, PLAT, SFTPB, S100P, C1QA, DCTN6, MIR34B, RAB40C, NME7, JAG2, MYOG, SLC6A4, NTRK2, SLC6A6, NDRG1, CREM, CCR2, PNP, SLC22A4, TPX2, ID4, EXT1,
MAPKAPK3, H2BC5, LBR, TENT5A, NARS1, TFF2, RAD18, NUPR1, H1-2, ALAS2, RFC3, KIF1B, HOMER1, NUCLEOLIN, IFNGR1, ARHGAP19, AFF1, MGP, FANCC, EPHA1, DEK, XPO1, ADRM1, DYNC1H1, ST14,
CXCL16, PRKCQ, MAPK7, IL24, F2RL1, HSPA1L, MAFG, HNRNPA2B1, GSTK1, AKR1B1, MCM2, ATP7A, LYN, CEBPG, SORD, TDP2, LGSN, S100A13, BRD2, SULT1C2, RALA, TRAF3, SIRT2, GPR137B, MYOF,
WNT6, MIR150, TAF5, MIR27B, BLOC1S2, FAM171A1, NLK, CSF1R, PF4, KCNMA1, POLE2, SPTAN1, DIO2, MAPT, CADPS2, HHIP, CLTC, HIVEP2, EEF2, DAB2, PHLDA1, FHL1, ANPEP, REL, ECI1,
TTK, TNFRSF12A, INHBA, CYB5A, OIP5, DNAJA4, COX17, ATXN3, H1-10, ARHGAP18, PROX1, FNDC1, ZNF652, AKIRIN2, GABPB2, VNN1, WNT5A, ALCAM, SCARB1, SLC2A3, TAGLN, PPP3CB, WNT4, PLEKHF1, FEN1,
TSLP, NEK2, SLC7A8, CRYL1, ALDH4A1, PSPH, FKBP5, UCP2, PHLPP2, HOTAIR, OAT, PPP1R14C, ZNF217, TP53TG1, TTC7B, CRYBG1, EEF1A2, CAVIN2, LSR, PFKFB4, CDK5R1, TNFSF4, RABGAP1L, KDM3A, NTRK3,
PTPRG, GAS7, CLGN, GATA1, F11R, CYP2A6, LPL, NR1I2, PLA2G7, RND3, ACTA1, SHBG, ALOX5AP, LHCGR, IQGAP1, MAP4, SULF1, PDCD5, FLNC, TCF3, TRIB2, TJP2, LMO7, EFNB1, CYP7A1,
CHST6, KPNA2, USP32, NDUFB7, EFNA4, SYBU, RAB11FIP1, SFPQ, ITGA6, ATRX, POLR3B, GET1, PRC1, NKD2, PTP4A2, OPN3, IKBIP, TTN, IL17RB, NFATC3, AFF4, CREG1, RECK, FBXO30, MAD2L1,
COL18A1, CHAT, FGF7, BMP7, EIF5, ADA, LTA, F5, FKBP4, PDGFA, PBK, CCNF, HFE, PRIM2, SKAP2, IREB2, LAMP3, CTTN, CACYBP, PPBP, STK17B, TRAP1, HSDL2, MYO5A, MOK,
FBXL5, FBXO3, S1PR5, UBE2E2, HMMR, SOX4, CFL1, IFIT1, PROC, GSDME, RASGRP1, HNRNPU, PINK1, RPL7, BIN1, TFAP2A, FUT8, BMP1, CD4, RUNX3, GLI1, CYP51A1, TUBB3, TYMS, FBP1,
PDIA4, DSC2, HNRNPK, RAP1A, ABHD4, GPRC5A, DHRS2, STEAP4, MPG, EPS8, DDIT4L, PTPRK, CLDN7, STAT4, WNT1, HNRNPM, LIG3, MIR146A, KCNQ5, HCFC1R1, CLASP2, PDE4C, S100A10, SMAD7, TIPARP,
ATP2A2, UGT1A7, GLIPR1, FSHR, CCN3, EIF3B, CMBL, SPSB1, CLDN5, TBL1XR1, THBS2, NFIC, CD83, BNIP3L, TRPA1, RXRA, KDR, APLNR, SPATS2L, TIGAR, MYL12A, MAP4K1, PNKP, ASCC3, RPL36,
DET1, REG3G, RBM42, SPAG4, MMP7, PTGER4, MT1H, CSNK2A2, LAPTM5, IFNGR2, DUSP2, CCL4, CA2, TAT, HSD17B2, AKT2, SORBS1, NID1, AGR2, UBB, ETV5, SLC39A10, COL4A2, HSD11B2, SLC18A2,
GJB2, DMRT1, DSE, TMEM50B, HTT, SH3PXD2A, BLCAP, AP3M2, PLG, ATP7B, PLPP3, SLC20A1, FOSL2, EMP3, MRAS, FZD2, MAP3K6, CS, RPS27L, BOK, SLC23A2, NBN, WFDC2, RAD51C, CTNNA1,
ENDOG, GPAT3, IL2RB, BSG, MTSS1, HLA-DMB, PURB, PAK6, NTN4, HCLS1, CKS2, SLC25A24, CD3E, MAD1L1, BABAM2, PIGZ, DOK7, TGFBR1, SAT1, COX5A, HMBS, BDH1, CD8A, RHOC, FANCD2,
CNN1, CNN3, FABP1, EEF1A1, PHGDH, IDH1, BUB3, GNA11, SLC30A10, DLGAP4, OSR2, DEPDC1, HOXA1, DST, PRKACA, PDLIM7, GFRA1, CDC42, GUSB, CX3CL1, CDKN2C, RRM2, ANGPTL4, MB, EDN3,
MYLIP, PTPN6, ZFP36L2, IVNS1ABP, TUBB2B, LAMA3, INS, MIR22HG, BCKDK, IKZF1, SP4, EIF1AX, BRCA2, PSCA, SLC16A4, TRIAP1, QPRT, FAM117B, GSTO2, BCAP31, SLC39A11, CYP4F11, ARHGAP30, HES4, PLEKHA8,
DROSHA, ALPI, AIF1, PPIF, ITGB6, RACK1, AK1, ITIH3, RPS6KA1, CSRP2, ZBTB16, GREB1, TIA1, ENO2, FABP3, MCM5, IL5, KRT19, MYH7, AK2, ANKRD1, FHIT, MELK, PDE4DIP, CCN5,
H1-0, KANK1, BMP2K, YES1, PEX2, DVL1, NAIP, PPM1G, PIP5K1B, SMYD3, HEATR1, METRNL, RPS27A, COL3A1, MGLL, LAMB3, NFATC1, TNFRSF21, NQO2, P4HA1, DHCR24, DRD1, CASQ1, TNFRSF10A, CDKN3,
SLC22A5, CYP26A1, TSPO, SCRN2, MANEA, RHBDF1, PTP4A3, TSPAN5, MECOM, FOXP1, IL13RA1, ACKR2, NPR3, COQ8A, ACSL5, COMMD8, CDC25B, HSD17B3, SPAG5, IL7, TFF3, ENC1, ZNF700, BCHE, ATP5ME,
PDCD2, NPR2, BORA, JCHAIN, SNRPD1, PBLD, PSMD14, PPAN, WDR4, TRIM22, DLG5, PXDN, KIF14, SGO2, CIT, RFTN1, SGK3, ROBO1, COL5A2, SHH, FBXO5, WIPI1, PRKN, TNFRSF19, CD80,
MCAM, MTR, ACSS1, HES1, CD58, DARS1, CSPG4, REV1, FGF13, MMP15, MYO1A, RPLP1, MUTYH, ZDHHC11, KDM4B, ELOVL6, APOA4, PTCH1, CPE, PTPRC, SAA1, IL12A, CDC6, CDC37, YRDC,
TIMM23, RBBP7, NMI, ZMIZ1, EHBP1, MICAL2, ACADVL, ACADL, LCK, CSNK2A1, HAS2, BACE1, TALDO1, FTL, CFH, IL23A, TFPI2, ZMAT3, MYT1L, MIR638, EPHA4, ABCB6, DENND1A, LRPAP1, NUP62CL,
UTP18, CRYAA, BMP5, USP7, FGA, MST1, ACTB, IRX3, ELK3, NAMPT, MSMO1, DHCR7, HIPK2, RND1, AXL, NHERF1, KRT17, VIP, CD47, S100G, FDPS, HBP1, MGST2, NEDD4L, SERPINE2,
TNNI3, S1PR1, SLC1A4, UROD, PTPN13, TUBA8, CSF2RA, MATN2, CPM, AOC3, NPAS2, FARSB, NDUFB2, TBX21, AGL, CD70, RPS5, HEY2, NOTCH1, MAP1LC3B, ECE1, AK4, THY1, PML, PAX6,
LTB, MIR99B, RFXAP, FCRLA, MAML2, RPE, ORAI3, FKTN, ICE2, JAK3, XPO4, IBSP, BAIAP2L1, MIR34A, SPINT2, TFR2, MAL2, ELF1, DEFB1, G2E3, S100A11, BCAT1, TSC22D1, RTN4, GUCY1A1,
HSD3B1, MMP10, KLHL24, ATF5, RRAD, MCM10, RCAN1, H2BC4, COX8A, PITPNC1, CLMN, SCN1A, MAP3K12, STBD1, ACVR1C, COLEC12, KLF13, AASS, RAI14, TSPAN7, MAT2A, GPD1, SPC25, HBS1L, AKR1C1,
NKAIN1, TPPP3, GPKOW, TAC4, HOGA1, DRAP1, ISG20L2, FGD5, WDSUB1, TUBD1, ATP5MK, RAB11FIP2, CDCA3, NMT2, FHL2, EGLN3, IDH2, AGTR1, NUCKS1, SERPINB8, NCOA7, MMP11, ANK2, STEAP1, ABCA5,
PMVK, IFI6, PSD3, PRICKLE1, CD93, ZBTB10, BMI1, YPEL5, HSPA4L, BLVRB, CIRBP, EZH2, FOXO3, CAV3, RAB8B, PAK3, ERCC6, PLAC8, AVPI1, CD3D, PLP1, GOLGA4, MYBL1, PTPRE, STIL,
YAP1, SQLE, MUC5AC, F7, GSTM4, NDRG2, SLC1A5, IRF1, DAZAP1, RIOK1, COA7, ELOB, BCL2L12, DOCK2, MS4A1, TBCK, PRR15L, CNOT2, ZBTB22, HS2ST1, SHPRH, FCF1, RORA, SDC1, HELLS,
ITGB3BP, MAP3K14, TDG, SHANK2, MYL1, FNDC3B, SRSF7, PAK2, MEX3B, MYH11, MYO6, RBMS1, RAB30, NR1I3, RARB, ITGA5, PPP3CA, MTHFD2, MGST3, SLC27A2, ETS1, NES, PROM1, CHLSN, FKBP1B,
ABLIM1, DHX9, FZD5, HLA-DRB1, LBH, NUDT1, HMGCL, IFITM2, MBD1, ESM1, HJURP, NFKBIZ, PROS1, SLC29A1, PER1, GATA6, POLR2L, RNF113A, TMPRSS6, FKBPL, ARTN, EPB41L1, SNCAIP, MIR15B, GRM6,
BRMS1L, SLC39A9, MED21, OVOL1, CCDC88C, ZIC2, TYMP, AGER, PRDX3, FOXM1, ZFAND2A, DMD, AEN, TYRP1, NRTN, CRY1, RPS10, FUBP1, ANTXR2, NAV2, EXOSC2, TFDP2, HBEGF, WWTR1, CD151,
DUSP14, FAM107B, SELL, SLC12A2, SH3KBP1, APOH, PTBP1, UBE2N, TRIM16, CDH3, CLIP1, RRS1, IL20RB, DDX52, NEIL2, RMDN2, VAPA, XPO5, OGFOD1, TDRD3, KRCC1, COIL, KCNJ10, SMG1, ZNF395,
TP53INP2, NECTIN4, CARM1, CBR3, CST3, GABRA1, NANOG, CNTF, CSF2RB, ATP2A1, DAXX, AZGP1, CDH5, NKX3-1, SIAH2, GULP1, MANF, DPYSL3, RSRP1, BLNK, PNPLA3, EPCAM, ELK1, MAOB, UGT1A1,
WEE1, MAPK6, DFFB, LRRFIP1, SET, DPYSL4, OLFM1, NME4, HPCAL1, SERTAD1, IDO1, TACSTD2, SPARCL1, GBP1, NABP1, MIR30B, WRN, HERC1, RREB1, SEMA4G, PDSS2, PPP1R13L, NADK2, TPCN1, SEC22A,
CDC16, TMEM42, GGTA1P, PDS5B, NTS, MAP2, FANCG, PRF1, FZD1, PLAAT3, DDR1, CCPG1, RAN, HDAC4, NGFR, FADS1, RIOK3, RPL31, RAD50, TNS3, FBLN2, RPL27A, SLC1A1, PLA2G2A, UQCRC2,
GPSM2, RPS3, RIPK2, FOXF2, RPS27, RHOU, EIF4G2, E2F7, DDX17, KYAT3, ARFGEF1, TRIM26, USP31, DIP2C, SEC14L4, KLHL29, TUBB1, ELF2, IL15RA, MRPL1, EID3, HSPA12A, KAT6A, TUBA1A, SULT1A3,
H6PD, TGFB1I1, DSP, MXI1, AGO2, NET1, SMC1A, CD68, LRG1, RAB14, CBS, POMC, ITPR3, NPPB, ABL1, CDC25A, NR4A3, SYT7, COMMD10, BCOR, UGT2B17, MYF5, DSPP, MAP3K7, CLPTM1,
RBBP6, SRSF5, CASP10, RBM47, MYH1, MARS2, PKIG, RAB40B, CLP1, GSK3A, MAP4K4, MICB, GPT2, CRIP2, DBF4, TPM2, SUSD3, HOMER3, LIPH, SOX7, ERBB4, NUBPL, SLC25A5, HTRA2, BHMT,
PPP1R1B, RIC8A, ZNF711, THBD, ZC3H4, AFG2B, IRS2, SOCS2, BASP1, PFKM, QSOX1, PBX1, H2BC21, EIF1, ETFB, IFITM3, PABPC1, SLC25A1, GM2A, CALM1, INHBE, NDUFS7, ST7, TP53I11, RBKS,
ZFX, ATG3, TMX4, MFNG, ANKH, EXOC3, ECI2, YARS2, CAV2, ANKRD37, PIK3R3, KCNJ2, BCAR3, HEY1, SUCLG1, MCM3, HADH, P4HB, AFP, ERN1, NPPA, TRIM2, H19, MRE11, KCNJ8,
MDH2, GLDC, KRT7, ARL6IP5, RRAS2, ANKRD12, BMPR2, UCHL1, MYD88, SCNN1A, SLC22A3, EMX2, FCGR3A, NMNAT1, PPTC7, TMEFF1, DLL3, ASH1L, MMP17, CD109, PLS1, CAND1, BPGM, CEP68, HNF4G,
TIMM10, PPM1K, PAN2, ASTN2, KLHL5, DDX50, ABCA3, FIGN, RAB3C, ALDH3A1, SPON1, PRODH, PDLIM1, H2AC6, ALK, PALLD, STAT2, PDE4D, HSD17B4, ITGB3, RET, ATP1B1, ZNF202, ZNF114, DCXR,
DNAAF11, CEL, TLR10, PXN, TRAF6, DIO3, GNRHR, LAMC1, EIF4A2, GLA, YIPF6, BGN, TMEM86B, KLK2, STEAP2, DENND5A, PIK3CA, ADCY1, TMEFF2, H2AJ, PBX3, SMIM3, LRPPRC, NANOS1, CUL4B,
ZDHHC14, SH3BP2, LYPLAL1, WDR3, FBXO31, SLCO4C1, AIF1L, WDR36, FAM43A, TMEM47, GBP3, NPC2, SERPINB5, FLNA, HDAC2, NCAPG2, LOXL2, PVALB, ATP6V1A, PIGA, EIF4A1, KL, SLC39A4, VLDLR, FECH,
SMC4, PSMB2, TPD52L1, RFC4, BCL2L2, AS3MT, ATP8B1, OXTR, SELENOW, GABBR2, EHMT1, SLC6A20, HOXD1, CXCR5, ASAP1, PEG10, PAG1, HSF2, BAG5, GDPD1, SLC24A3, FUT4, ATP6V1C2, POLR1H, CDK13,
CCDC68, SAC3D1, DEPDC7, TSPAN2, DDIAS, TNNC2, CES1, TTR, CHKA, HSD17B10, OPRK1, NEFL, ZNF552, EYA4, SPR, MPC2, RGS5, SMARCC2, CHRAC1, FASTK, ITM2A, PTGES3, PTGIS, SPTBN2, BAG6,
PRKX, STEAP3, FAM110B, UBE2A, TP53RK, DNER, DOP1A, POLD1, TUBA4A, MDK, SRP72, EFNB3, BEX1, KLHDC4, SIPA1L2, CDH26, LY9, KLC4, TTLL12, EIF4ENIF1, STARD13, RNF213, INTS13, BBS9, ARID4B,
CYP24A1, UGT2B15, ECD, SMAD2, ENPP2, PDE4B, BTG3, APOC1, NCAPH, TCF19, CAPG, ADK, AKR7A3, GYPA, TRAK2, OS9, RALGAPA1, RPL19, ART4, WNT10A, ADCY3, RFFL, UBA5, NRIP3, HNRNPC,
DCAF8, LARGE1, METRN, NMT1, UBR4, CDCP1, SLC25A23, COPB2, WWC1, COXFA4, RPE65, SLC30A5, TMEM14A, BICD1, PILRA, SMPX, YPEL2, CRLS1, MTMR4, NAA38, SFRP1, PRSS8, TNS1, RBBP4, EEF2K,
IL2RA, CDCA2, CKAP2, AHCY, BARD1, DEPP1, NOLC1, PDZK1, FBLN1, ISG20, CPS1, HERC5, EZH1, NDUFB6, KIF2A, TNPO1, CRADD, CD5L, CTBP1, CCNO, APLP1, MPP7, ERC2, RAP2B, LDHD,
NKX2-5, GPHN, PPA2, AMOTL2, TMCC1, LPGAT1, CREB3L3, PLEKHA2, MIR27A, MIR140, IGF2R, MIR135B, SDF2L1, GET4, PAWR, NUF2, TRAF1, KYNU, GRIA2, LRCH3, POLA1, ADORA2B, ELOVL5, UPK1A, PRAG1,
C8orf58, SYTL1, C3orf52, TNFRSF13C, WDR37, FOXK1, UNC5CL, PAM, NCOA3, KRT5, CRABP2, NRAS, HTR3A, CSK, EEIG1, GP1BB, MCC, KCNE3, H2BC12, PKMYT1, PGC, APH1B, CPEB3, MEIS1, ALG2,
FLRT3, PLPBP, SCN3B, PPFIBP2, TMEM45A, SETD5, SGCB, RTP4, LARP6, ARSB, TFB1M, ASF1A, MBNL3, SCARA5, ABR, SEMA4D, ADSS1, RNF14, CDT1, PLTP, THRA, CYP26B1, PVR, SERPINA3, CAMK2B,
MALAT1, HMGA2, SLC22A1, FMO5, SLC38A3, MAPKAPK2, RFC1, HIF3A, OGDH, TMSB10, DIDO1, POLH, TNFSF9, POSTN, SLC39A7, MPRIP, ACP2, TUBB2A, IDS, INSIG2, ADD3, SLC17A5, IFT88, GDI1, MMAB,
KLK6, AUTS2, LIMK1, UAP1, RBM33, NAA15, SEPTIN4, MYCBP, SOCS5, PACSIN2, FMOD, PLEKHO1, STX1A, TYR, CBR1, CYP2B6, EDARADD, POM121, DHX8, RHOB, PLK3, FGFR4, ADH1A, DUSP10, SLC6A8,
BBS12, IL7R, FMO1, ZNF79, TRIM3, BMP8A, NRG1, BGLAP, ERCC3, HNRNPD, RPS12, PRTN3, MR1, RHBDF2, HLA-DMA, ATP2A3, RECQL, NME3, ATP8A1, IFNAR2, TREM2, UCN, MED13L, FEZ1, SUB1,
ARID2, TBC1D8, FH, SRPK1, PALMD, SAMHD1, BMAL2, PPP2CA, NDUFV1, SYNCRIP, PTMA, TRIP13, AQP1, GRIA3, GNAS, GMNN, AHNAK, CXCL14, ACTC1, NR2F2, RUNX1, CYP2D6, TMEM163, ATP5PF, RAB23,
DNPH1, SRSF11, THNSL2, RGS17, PPP2R1B, CAPZB, CLN8, CD3G, EML4, STAU2, SLC35D1, RPS14, LTBP2, TNFRSF14, SASH1, SATB1, CSF3R, CREB5, SPRY1, PHF20L1, ABCC4, APOD, ERP29, PPP1R12A, SMAD4,
OSGIN1, MUC1, MYBL2, TASL, ALDH1A3, HSBP1L1, SLFN12L, HLA-DRB4, KIR3DL3, CEP89, ATP6V1B1, SNAPC4, MGRN1, SGSH, NEMP1, VBP1, SLC61A1, EDC3, SULT2A1, HSD17B14, ASAP2, TPK1, KCTD6, MED18, FOXI2,
TAF1A, ACACB, CENPE, COL6A3, RASD1, WNT2, DAB1, MMP16, ETF1, SP7, EML2, SACK1D, CAMK1, FRMD6, NTHL1, CHST15, CCAR1, ZFPM1, SMAD5, EHD4, PARVA, ABAT, PFKP, TUBB6, ALOX5,
KIF3A, ADCY9, GTF2H1, PSMD6, TRIM28, DGAT1, MDH1, VASP, PAPOLA, GCNT3, G3BP1, FXR1, PLD3, MAT1A, PKIA, TBK1, FGF18, NPTX2, TMEM140, EPS8L2, TENT5C, SERPINA10, CLDN11, MEIS2, ROR1,
PALS2, PPP1R3C, IFIT3, LEF1, MIR125A, IL15, UPP1, ECT2, PDE6B, KIZ, SLITRK6, VOPP1, ZNF45, A4GALT, SYT3, ANKRD50, KLK7, LAIR2, SVIP, DCP1B, MIR141, OCIAD1, LGR5, TBC1D22A, RPUSD2,
TUBB4B, PDCD2L, NDUFS8, MIR25, SKA1, AQP8, RAP1GAP, KCNK5, VIPR1, FXYD1, EPHB2, AIFM2, FURIN, DAD1, CDK2AP2, ME3, MFN1, PDLIM3, E2F5, LTBP4, FRMD4B, SDC2, LAMC2, EXO1, CES2,
MYH6, SELP, CDO1, CXCR2, DNAJC3, PMS1, CSRNP1, LPXN, NUP88, NDUFS4, RTKN, RAB3B, CAVIN1, LNPEP, MAN2A1, RPA3, BAG2, CD81, MSI2, AKT3, PDLIM5, FGD4, PLEKHA6, APOBEC3B, SF3B1,
FAM13A, CANX, TBX3, TGIF1

Link: http://ctdbase.org/detail.go?type=disease&acc=MESH:D002869
